Transcription factor: MBD2 (methyl-CpG binding domain protein 2)
Organism: Homo sapiens
Source: TFLink, small- and large-scale evidence (part 1 of 2)

Targets (6665):
SYTL1, ECRG4, ZNF585B, ANKRD30BL, SUPT5H, STK33, SOS1, GSK3B, DNAJC7, POLK, ZNF343, ARRB1, SLC5A6, MORF4L1, PABPN1, ASIC4, ZFP57, POLR1B, CLN5, CREB1, FGF20, ARHGAP33, GRN, TBCB, ALKBH6,
TIMM21, KLK6, SLC75A1, ACP1, DDIT3, CREB3L3, FTMT, MINAR1, KCNK6, ARL14EP, ZFC3H1, DNASE1L2, ZNF764, CETN2, CMIP, RPL18A, TMEM101, CWC25, WNK4, SLC9A1, SMCHD1, CFAP410, FAM178B, FBXO34, KCNH5,
MRPL9, FBXO28, FKBP4, MRPL16, CLN8, ZNF331, INVS, FBXO2, MAFK, MAL, MOSPD3, ARHGEF4, ATP11C, LDLRAD4, PPRC1, ARPC4, MRPS28, SMARCA4, PRKCD, CCDC144NL, PRKAG2, ARHGAP27, CFAP99, DBP, IZUMO1,
FGF12, MIDEAS, SRC, ZSCAN20, MIDN, RABGGTB, EXOSC6, FDFT1, ZNF551, SWT1, R3HDM1, ME2, COL6A1, POU5F1, CFAP77, F2R, LRFN5, SRP68, RPS15A, SLC2A9, LSM4, CARD9, WDR88, PHAX, H2BC13,
SMARCA2, PSMA1, RNF220, CYBRD1, SPG21, MRPL39, MRPS18C, M6PR, SERPINB9, OGDH, FUT8, RBM4, LTN1, NPC2, EEF1E1, GPALPP1, SCN8A, SMG1, PRR35, DRAM2, CCDC117, ODR4, C6orf62, COPS7B, SLC33A2,
TUBA1B, CRYBA2, TNRC18, OLIG1, ZNF785, LRPAP1, EML6, ZWILCH, DNLZ, UBR4, KIF1A, ZNF8, PTGER4, BRI3, NDE1, PDGFA, NRG3, RNPS1, DMPK, FASTKD1, PPP4R3A, KLK10, ELOVL2, PRADC1, ZNF557,
BOLA1, DDI2, NUDT13, STK40, ZC3H11A, DRD1, CLBA1, TMEM68, STMN3, YPEL1, ATAD3A, ELP5, INF2, PPP1R16B, ZNF680, AQP5, CNTFR, TMEM218, HNRNPH3, TMEM171, TMSB10, GATB, MRPL13, BRD8, USP30,
PTPRU, VPS72, SIGMAR1, DPP7, MORC3, NGFR, PA2G4, HMGB2, CRYZL1, NCOA1, DUSP19, AOPEP, ZNF383, ANKIB1, TOE1, SAFB2, GIGYF1, EEF1G, NOL12, MCM8, CDKN2C, FXR2, TDH, ERAP1, SRSF6,
NFKBIA, SUPT4H1, TPRG1L, ZFP28, E2F7, CC2D1B, MOGS, RNF103, MEF2A, ZFHX4, MIX23, ADAM9, SLMAP, LARGE1, NCDN, CHCHD3, NANOS3, PIM1, RAB28, MNX1, TFR2, ATL2, NHSL3, SORBS3, RPP40,
CHD2, CDK1, RECQL5, ABTB3, OAT, CPAP, NEK10, EBF3, TYK2, CAPN8, TMA16, OXSR1, CAPNS1, PANK4, MICAL3, ERCC2, PSME1, RMI2, CTH, GLG1, FTL, KIAA0319L, HACL1, SIRT2, MED20,
AURKB, OSBPL9, OTUB2, FANCC, ANKHD1, POGZ, TRPM2, RAB30, DACT1, PCSK6, C3orf70, DNM1, ACVR2A, CRMP1, TPT1, PCBP2, NCMAP, PRSS21, SRGAP2, WSB2, COX16, RFX1, IVD, HOXB3, SLC38A2,
WBP11, EMC4, TRDMT1, RMP64, CNNM2, ROBO1, ATP5MF-PTCD1, KMT2E, GPR180, UBE2R2, SKA2, CLIP1, PUS10, GTF2A1L, PIAS2, SLC25A24, CHURC1-FNTB, ZMYND11, ACSF3, EXOC7, MTREX, BRF1, TMEM235, VPS52, ZNF140,
TMEM8B, FOXA3, DMXL1, TMEM256, GFPT1, LIMD2, FYCO1, GTPBP2, IL17RC, CYS1, PSMB6, SPOCD1, TBC1D30, ALDH6A1, CCDC167, ZNF254, MFSD1, TMEM225B, PIPOX, SNRNP40, FAM117A, GOLGB1, RPN1, NPIPB2, ZFYVE27,
NUDT21, EIF2AK1, RNF115, BRINP3, CNNM3, FOXN2, CAPN15, WDR75, USP54, NID2, NEURL2, YBEY, RPL5, ARHGAP19, EIF4A3, PEX3, TMEM208, SYCP3, EPO, SLC13A5, ZNF423, DLGAP4, NUDT4B, KIF14, STRAP,
FKBP1C, FLOT1, ABAT, DDX51, ERI2, UBE2J2, ARL5B, ARID2, NKAIN4, FBXL19, ZNF417, STARD4, CCT7, SUN2, ZFTA, SRSF2, GOLGA1, ZNF770, C2CD5, TXNDC15, ASB7, RPL12, AHCTF1, PDXK, WDR45,
DCAF4, FOXL2NB, ZNF687, NOL8, TMEM60, TNS1, PBRM1, ABCB8, NALF2, ZFP90, VAPB, RIBC2, HGS, STYXL1, MANSC1, HERPUD2, CERS6, MANF, CNOT1, ACTR3C, ALYREF, MICOS13, RPS6KA2, PGK1, DEDD2,
NDST2, KMT5B, ZNF681, DHFR, UBE3A, HIPK1, GTPBP6, FHL2, CLDN10, FNDC10, POR, CALR, F7, ACTR2, C19orf67, TRAPPC14, HTD2, MTERF3, FAM193B, GTF2A1, PNCK, PDE6D, SHKBP1, MPHOSPH9, TMEM258,
VWC2, SH2B3, INTS6, ATRNL1, LHX3, CEP131, CCNB1IP1, EBAG9, RASSF7, ZNF649, FXYD5, COPS8, ZNRF1, RIC8B, BRD2, RABAC1, FLCN, PWWP3A, PQBP1, TASP1, DHX57, CNTRL, COX17, TRMT1L, FAM161B,
MCM4, CBX3, MORC1, PIWIL1, ADGRF4, DCUN1D4, ZNF550, TPRG1, STK11IP, DBNL, FSCN1, ZNF593, DNAH11, PMM1, C2orf15, SSRP1, SETD3, STON1, DUS4L, RPL17, ZNF75D, LRRC28, AFF1, SRGAP2C, HAP1,
NTNG1, BHLHE40, DOHH, FASTKD4, RAB8B, SLC20A2, WDR59, E2F3, SLC9A5, MMUT, PRDM12, ACTL6A, RNF181, TCERG1L, TRAJ23, WDR18, PEF1, NUDT15, ASB18, TENM4, NSRP1, CRTAC1, DNAH6, CSNK1D, KCNK9,
FOXR1, MPND, DUSP6, STRADB, TRAF2, VPS4B, GSDMD, GTF2IRD1, ZBED1, NDUFAF2, PIWIL2, SPEG, TBC1D5, SLC5A2, SRR, DPH5, TIPIN, SLC60A1, LMCD1, GYPE, KLHDC7B, BCL2L13, SBNO1, KCNK4, TSPAN1,
TSEN54, CACNB2, ZC3HAV1, QRICH1, SPPL2A, AVL9, ZDHHC4, CCDC97, HS3ST2, TXNDC17, CPSF2, BAZ2B, HEXD, TERT, TRIM28, CTDNEP1, BLTP2, INSYN2A, PAIP2B, HBM, TMED9, NAPA, CDH22, ZNF691, ATP8A1,
UBFD1, LAD1, VPS37C, ADAMTS17, RGS6, NIM1K, TNK1, ENPP3, PCDHGA6, MTCL3, VAMP5, EPC2, NME1, LFNG, RASGEF1A, NAXD, JRKL, LYRM4, MED25, LARS1, ZMAT2, IQGAP3, MRPL47, RBM27, ZNF436,
HSF2, MAP3K3, RAB5B, ARFRP1, POPDC1, LDHA, H6PD, IQGAP1, CHFR, TAFA5, KCNQ2, RERE, UAP1, SLC39A3, NUP155, DERL2, PSMF1, SMIM7, ZFAND1, ZFR2, WDR86, RBM33, C1orf174, RUMY2, ERP44,
EEF1AKMT4-ECE2, USP22, INTS5, APOLD1, ANKRD10, RNF31, SFT2D3, ATP2A2, UBP1, DNAL1, DNAJC21, ADRA2A, MED30, NT5DC2, TTC23L, SLC12A2, CACNA1H, GRM8, FAM222A, BPGM, TUBB8, SPAG9, PXMP4, SLC4A7, L3MBTL4,
ARCN1, SPATA32, CPT1C, ELAVL4, NOTCH3, ZNFX1, H1-5, EIF1AX, CEP170, CENPP, SLC71A2, BNIP1, MAP1LC3A, DOT1L, MESD, ADPRHL1, TIMM17A, NINJ2, WNK3, WDR72, COG5, TERB1, DIP2C, WNT9B, GALNT18,
VENTX, GET4, DNAJB6, PTPN18, GOLT1B, MALL, NMT1, SLBP, RNF6, IL20RA, ZNF37A, MADD, ZFAND3, DCDC2, RECQL, ATP5IF1, RAD9B, TMCO1, PNMA8A, SMARCC1, NOC4L, BRD1, ASAH2B, FAM43A, PAXIP1,
DAPK3, ZNF706, PSMG4, GLA, TM9SF4, MZT2A, MXD4, LRP1, B3GNT4, KCNQ3, PPOX, NELFA, SMIM39, ISCA2, ANKLE2, TKFC, MRPL12, H2AZ1, AGAP2, RUMY1, ZNF132, CEP76, OSCP1, LIMK1, AGR3,
ITPKB, CCDC124, CSPG5, CUL9, SLC6A6, ZBTB32, CDYL, LUC7L2, QRSL1, ZMIZ1, ATG9B, FHL3, RELL1, ADCY5, C1orf159, EPHA8, NAIF1, PCNX3, POLR2K, TTF2, SORD, MAP2K3, TCF25, IREB2, RSAD2,
SH3PXD2A, ZNF574, MIEF2, ABHD17C, CSTF2T, KRIT1, NEFH, FASTKD3, PHPT1, UBC, MED24, PHF6, LCA5, CEP68, NAV2, IDH3B, HSPA12B, GANAB, NCBP2AS2, COPS5, WDR53, PRPF6, UMPS, TIMM17B, RGL2,
IRX4, POGLUT1, CSKMT, CCDC51, NR2C2, ERCC8, TAL1, C3, NID1, GLIS1, PCMTD1, CCNT1, ABCA7, TTC16, DERPC, IL17B, DTX1, UBA3, STAT3, NCAPD2, CARS2, ANTKMT, METTL21A, ITCH, NDUFAF1,
C1D, CDK9, MNAT1, IER2, SSR4, HGH1, CEBPG, FREM2, ERMAP, CDO1, TTBK2, FAM216A, CEP41, GDF6, MIA3, SHISAL2A, TOR1AIP1, HNRNPR, PON3, ALDH2, RCC2, CABIN1, ADAM32, GPR27, WDR90,
DDX49, CDC73, GZF1, IRX1, MAZ, ATG12, SREK1IP1, AP4M1, MORN4, LMNA, ATF7IP2, ZNF800, PHLDB1, FGF3, DAXX, MRPS22, ZC3HC1, AKR1B1, HOXD10, NDUFS4, FAM168A, CDKL5, LTBP3, RPL38, ZNF304,
BMP4, HOXB6, NPTX2, FBXO46, FLAD1, CCNL2, USP48, PNKD, TCP11, MCEE, NOTUM, BTK, DTNA, SMIM13, KRT81, EMX2, ARL2, MAPKAPK5, CMTR1, TMC4, SPAST, NR1H3, ZNF773, GET3, CAP2,
ADAMTS16, H2AC25, PPFIBP1, DZIP1, CS, C3orf18, CALHM6, TNRC6B, DNAJC18, FAM53A, ZNF655, HDAC6, HMCN2, ZNF653, CKM, WDR1, RALGPS1, AKAP19, GABRD, AKAP12, SLAIN2, NDUFS3, PLPP4, SLC30A8, ARHGAP11B,
OARD1, MTRNR2L1, POU3F2, CCNB1, PLPBP, TMEM222, KLHL25, SUSD4, SLC24A3, ETF1, CCDC174, ZNF786, PSME2, PC, COX7A1, PCDHGA11, CFAP96, CAMP, ARHGEF12, BIRC6, BHLHA9, SELENOW, CPEB4, SLC12A5, NOP53,
ZFP82, LRSAM1, RFX4, ZNF138, ADGRB3, SEMA6A, MED7, MPHOSPH8, SAMD4A, REXO1, EIF2B1, SNAI1, MPZL1, USH1G, BAIAP2L2, PTDSS2, TRMU, ERAL1, WDR11, H2AX, FMC1, NRBP2, MATR3, SHISA8, MAP4K5,
OCLN, PEX6, PROSER2, CRISPLD1, SNX10, HECTD4, DCXR, MRPL37, STX10, SCAF1, MTCL2, TSPAN9, SMAD4, SLC9B1, PCSK4, MKKS, HMOX2, RPL36A-HNRNPH2, ELF1, TAGLN2, KCNN2, RASGRP2, FOSL2, MRPL30, DLG5,
STK35, ZBTB25, NUCKS1, SNCB, RBM25, PHF23, KLHDC2, TERF2IP, CASZ1, CXXC5, FHOD1, SLC3A2, NOVA1, PROSER3, MAP2K1, ATP6AP2, ATP11B, CCDC192, ADPGK, SETD1A, CMTM2, NLK, GK, MLYCD, CCT8,
RPL39, ZMYM2, NGRN, TAF3, MLEC, EDF1, DNAJA3, SNRPA, PPCDC, CSPP1, ZNF333, FKBP8, BOP1, ZFPM2, PKDCC, ALG6, TEX30, WDR45B, GRAMD4, ADAMTS18, SERPINB1, SSBP4, NKIRAS1, MAP2K5, PDE2A,
LUC7L3, WRN, CENPN, CIAO2A, COQ9, RABIF, TERB2, SGF29, IGFBPL1, RAB18, RHOBTB3, ASAH1, GDNF, WSB1, ALG5, AP2S1, PPP2R5C, CRACR2B, POM121L2, CPQ, PSMC3IP, KCNG2, TMEM53, EIF3L, MTO1,
FOXO3, AMN, ZNF45, NDUFB5, MTA3, SMARCD2, ZBTB17, GFUS, TAFA4, SKP1, NOP58, RPAP2, TMEM91, KLF6, ERVW-1, PARN, AP3B2, LLGL2, EXOSC4, SFTPD, TRAPPC12, SLC6A7, TSNAXIP1, PPWD1, CDK5,
FTSJ1, PRCD, COG1, ITGB1, KRT16, SPTAN1, KDM6B, MCMDC2, TRAPPC6A, DDOST, BIN1, FBXW7, TRIM14, CHRNE, BMP7, STIL, CLPX, RNF207, CELSR3, PDE4B, RPS6KC1, TESK2, RPS10-NUDT3, KDF1, INPP5B,
NEK4, GPX7, ENPP4, THRB, NOSIP, KMT2B, SNX8, GOLM2, CACNG4, L3MBTL2, NACAD, ZC3H4, MAJIN, BABAM1, NDUFB2, DHRS2, ACTB, ZNF850, DRC5, FASTKD5, SPC24, RB1CC1, G2E3, HIRA, ZNF526,
MT1G, TRMT61B, ACAD8, ATPAF2, YWHAZ, ROGDI, PARS2, TBR1, SPESP1, SSBP1, RPL7, RBM3, TPM4, LINGO1, HSPG2, BAD, CREB3, ZNF483, TH, CREBL2, HDGFL2, SP2, PANK1, SLC49A3, EFNB2,
LMF2, PREB, SF1, STK4, STIP1, ATN1, ZNF552, LRFN1, S100A11, GPRIN2, HAS1, ADO, ITGB7, GLI2, SPO11, HAUS3, VPS45, EIF2A, ZNF816, UNG, NOPCHAP1, ITGB3BP, ETFA, SNX31, RWDD4,
CDCA5, TNFAIP1, ZNHIT2, VRK1, UBXN8, TTLL1, GLRX3, GRAMD1B, BMS1, FBLN1, SPI1, SOD1, TOMM22, GPC2, NAGA, RHPN1, SUMO3, NFATC2IP, MRPL1, HNRNPH2, ITPKA, KIAA1614, MRPS24, KAT8, PROKR1,
TBX15, BEAN1, TMEM130, POLR3F, H2AC7, CLEC16A, RSPH6A, BCS1L, DNAJC28, TRIM47, INSL6, CHRM3, SORT1, SFTPB, MYL5, NRROS, SERBP1, FAM114A1, ZIC1, BSCL2, NOTCH1, SEMA3C, SLC11A2, NDUFC2, LINS1,
RAB6A, CCT3, E4F1, ADARB1, NIPA2, SHARPIN, DLG4, POTEH, MLLT10, ATG4A, RCCD1, EBNA1BP2, HIC1, VAC14, SFN, DGKA, PTBP3, HNRNPAB, SDC4, NIBAN2, UFSP2, ATP6V1E1, PAFAH1B3, LIN54, SLC35E2B,
OSBPL11, RUVBL2, DUS2, PGP, LRRC61, MTMR9, CYP26C1, SAR1B, PHLPP1, TCAF1, ABCB7, MFSD12, ZNF622, CXCL14, PPP1R7, BOD1, MRPS12, NXT1, RBM19, ID4, DDX23, UBALD2, FST, GDI2, SPACA6,
MCM10, CSRNP2, WHAMM, FBXO32, SUB1, CFAP20, ACYP1, DHX33, NFATC4, TMEM50A, SLC25A28, PTPN21, RTL8A, YKT6, COLQ, CALCOCO1, WRAP53, YY1AP1, ZNF18, UBIAD1, PERM1, TEX56P, RPS15, P2RX6, HNRNPA3,
TERF2, UNC50, RPLP1, UBAP1, GPHRA, CBX5, PALD1, STK26, B4GAT1, BICD2, RTTN, C19orf53, LIN52, CCN2, NPEPL1, SFRP1, PBX4, PIN4, ZC3H3, GLI4, KY, RYR2, RNF111, PHOX2B, SNRNP48,
ZNF100, BCAP31, UBR2, ATP9B, MAP7D1, GLDN, DBI, MRPS15, TTI2, MIEN1, JAKMIP1, APLP2, CYP26A1, ZNF614, DHPS, TMEM43, LONRF1, DIAPH3, TMEM132C, IST1, NPC1, HMGN1, RAB3A, DOCK8, CLIC4,
RPA3, PTPN5, RNF212, DPY19L4, COL2A1, DZANK1, UQCC4, EGFL7, USP1, EMC3, FAABTP, ZNF81, PARP1, IKBKG, CEBPA, BCAS4, MRPS18B, LAMA1, NFE2L2, CDK4, TACC1, LRRN1, ZNF324, ZNF596, PARK7,
LPAR1, CBFA2T3, RPS14, KCTD19, S100A16, GSC2, RTF2, SERPINF1, DPEP3, F11R, LAMA5, U2SURP, PSMD8, MED16, TADA1, GPR135, MSH2, ZCCHC8, ACOT4, WTAP, UBE2E1, KDM4B, DPP3, SART1, KLC4,
SMIM30, MYLIP, ANKS1B, ANKLE1, TRAF7, DNM3, KRABD3, MAPK8IP3, DTWD1, TDRD15, ZNF513, CFAP298-TCP10L, INTU, SDF2L1, HIGD1A, PPIP5K2, RMDN3, GPBP1L1, CRAT, SHISA2, MLNR, NRL, IDH3A, ITSN1, ZDHHC12,
CCDC142, ITPR1, SARAF, CLDN18, TUT4, NAP1L4, AGPAT1, DLX3, MTF1, ETV6, MRI1, RASA1, HIBADH, ZNF410, CDH1, GLT1D1, FAM222B, CABCOCO1, TXNDC9, CTDSPL, ZFPL1, KIF22, PCM1, C2orf42, NEURL4,
KIF20B, AMD1, PTF1A, KLHL36, PNLDC1, PARP16, TUSC2, TSNAX, SBK2, LMBR1, TEFM, EAPP, ENTREP2, P3H1, NFATC1, MTA2, P3H3, TMEM108, POLRMT, ALKBH1, ZNF462, BLM, EPHA2, LY6K, TMEM39A,
HDAC1, P2RY6, MCRS1, RPN2, VWA1, TVP23B, CERT1, MTNAP1, FBXO48, BRAF, SAP130, PPP1R9B, ZBTB47, CRYGN, TMEM161A, RAPGEFL1, YPEL2, PLP2, LRRC3B, OSBPL8, HOXC9, RBFOX3, NBAS, NDUFS7, ZNF326,
NDC80, FAN1, RRN3, COL26A1, COPS2, BTBD2, MUTYH, TRIOBP, RAB40C, DOCK4, AP3S2, H1-10, ATP8B3, SIGLEC15, AJAP1, WRNIP1, ABHD12B, PNRC2, PHLDA2, TSNAX-DISC1, FHIT, CACNG6, CLTCL1, ATXN7L1, TECR,
USP15, GCNT2, MAST1, CPNE7, RASAL3, ZNF281, LIN7C, CCNP, CBLB, ZNF629, KCNK13, ZBTB37, EEF2, HOXB7, ZNF519, KCNIP1, STRIP1, EMC7, ZNF609, TLE6, FBXW2, CUL4A, SCMH1, ZNF587B, CRYM,
SMAD3, ATXN2L, ZNF605, CST6, LRRC74B, SPINT2, ARL6IP6, MRPL18, B4GALNT4, FRS2, PTPN11, HNRNPK, KATNAL1, DHX29, MRPS31, ARPC4-TTLL3, NLGN2, CSF2RA, ODAD2, TRNAU1AP, DYNC2H1, RIPOR3, CIDEB, PFN3, LEPR,
RIBC1, NMNAT1, CD164, VPS26B, ZCCHC9, CFAP97D2, TRUB1, OTOP3, PTPRA, LONP1, PARPBP, TBC1D32, SYNCRIP, ZNF362, POMT1, GPHRB, DDX55, RMI1, ADAM17, AHI1, EPS8L2, RPS12, RAB8A, TMPO, CD68,
ZMYND8, GSG1L, SLC38A4, SPATA6L, FBN1, IWS1, SLC6A17, INTS14, RFLNA, FADS1, CSGALNACT2, TSC1, DOK7, PRKAR1B, NCK1, HSF2BP, RSPH9, PMEL, ZNF677, SCNN1A, UQCRC2, TMEM59, ZYX, PDE9A, ASCC2,
UFD1, C5orf22, GALT, SP4, ZNF317, SLC66A1LP, TMPRSS13, ZFP1, MAEL, PTBP1, GABPB2, ARRDC3, AFAP1L2, MRPL55, TSEN15, MED8, MRPL46, ATF7, SIL1, CDCP1, PDCD7, RASL12, PINX1, HIP1, SPRED3,
UBXN6, ADGRB1, MTOR, CBX8, BTG4, FAM156A, UBE2V2, IPPK, AMZ1, RNASEK-C17orf49, THAP8, MBD2, SOX1, HPS4, BAZ1B, AAK1, MON2, PDLIM4, PAX6, HAPLN4, DNAAF5, SCO1, IL1R1, WASHC2A, FLYWCH1,
RPL36AL, NTN4, TMEM128, ZNF121, SLIT2, POLR1C, PIGS, TSSK6, MIB2, RPL26, B3GALT6, PPP1R3F, LZIC, MPPE1, SLFN5, POFUT1, NEMP1, SESN1, ZNF529, AFG3L2, NFE2L1, MRPL32, TMEM179, PML, PROSER1,
ZNF646, SOCS1, INTS1, CLK4, PLTP, RPS3, CBX4, ARIH1, FGD6, ADAD1, OSBPL1A, ORC3, DRC10, UBQLN4, SAMSN1, TAF4, REV3L, NCOR2, ERC2, ZNF229, TRIP4, DIDO1, SS18, COPS4, CDX1,
TXNDC11, SLC35F1, FIGLA, EDEM3, SRSF12, ZNF195, SSU72, BBS1, SIRT7, MBOAT7, POLR3B, ANKRD27, NOP56, YWHAG, BBS12, AIMP2, ZNF385D, CTBP2, PLD3, C7orf57, CYB5D1, TIGAR, FAM227B, SMPD4, FUCA2,
NOM1, PTGIS, KCNT1, DRG2, NR2E1, DISP3, DNAAF3, RMND5A, APTX, ADH5, DNAJC2, CALU, MXD1, OTULIN, ZBTB1, GPANK1, CDK13, ZC3H12D, ALKAL1, PSMD3, GABRB1, UCK1, SIVA1, ZNF165, PKD1,
CLCN6, MRPL53, ACTR1A, SACK1A, CFAP184, ZFP36L2, EEF1AKMT4, SPAG7, AKTIP, EXOSC2, RPL36, UBA52, MTCL1, HSD17B8, RBM26, GREM1, ATP6AP1L, CDK6, GATAD2A, USP6, CHTF18, KIAA1958, GID4, KDM5C, GJA3,
PRPF4, RPS5, PLPPR5, PISD, HMBS, PCDH9, HRAS, CCDC17, ST3GAL3, TACO1, CLIP2, CSTPP1, DDIT4, FAM181B, RFT1, ZNF584, PSAT1, WAPL, CD7, ZNF268, SF3B6, NAT16, BRD9, PGS1, CRK,
ARHGAP8, WTIP, SCUBE3, NAALADL2, NUP153, C11orf65, ABCB6, RCC1, COQ6, SPIRE2, H2AJ, RPSA, GSTZ1, RECQL4, IMPDH2, WRAP73, TULP3, OST4, SLC20A1, HMGB1, DFFA, RAB6B, IK, SP3, SFRP5,
TENT4A, NRARP, NUDT16, PHF13, GNAI3, WARS1, NDUFB1, OTOP1, MKRN2, BFSP1, ARHGEF17, SLC4A10, FAM120AOS, TTLL8, ZNF101, CCT4, H1-3, ALDH4A1, LYPLAL1, RBM14, SHC4, TMSB4X, ATP5PD, OVCA2, TBL3,
ING3, PNPO, CYTH3, SEMA4D, SIGIRR, CA4, SRSF5, ACTN3, SRRM2, STN1, GRHL2, USP5, ZUP1, EFCAB11, ARHGAP22, MEMO1, PPIH, CBR4, H2AC20, WDR25, PLD1, JOSD2, ASF1B, WDR46, H2AC21,
TBC1D22A, HES2, ZSCAN30, DUSP7, AAGAB, SLC27A6, FKBP6, EFCAB14, DNAJB4, PLK1, HINFP, OSER1, NDUFB9, CCDC85C, CYP4F3, OSTM1, CCNA2, B3GALT4, GBA1, HAGH, HMGCL, RPS24, ZMPSTE24, ATP6V1C2, VPS37A,
MAG, PLD5, NECTIN4, GP1BB, CSNK1E, DMGDH, CENPF, VPS29, KANSL1, ITSN2, AGFG2, CRELD1, PPP3CA, EPB41, NPTX1, IGF2BP2, OPA1, TBC1D22B, FCHSD2, UNK, PTPN12, GARIN5A, EXOC3L4, VPS35L, TSR3,
BTD, ZKSCAN1, TCF19, GPR139, SCAI, B9D1, OPCML, PLEKHG5, TMEM147, PAK4, ALDH3B2, PITPNM1, CHRD, HNRNPA2B1, MED27, WIPI1, CHRND, E2F8, AKT2, ATP2B3, MED4, HSPA4, GINS2, SCAND3, PRCP,
JUNB, FOXO6, ACKR2, ZNF382, CTR9, MFN2, RDH13, SIM1, IFT140, FMN2, DOCK2, ACTR1B, ZSWIM3, SMYD4, CDC20, ZNF19, TFPT, GPT2, QARS1, PSMC1, ENO1, PAQR4, OVOL1, ARHGDIB, CCDC59,
ZNF747, PSMB5, FKBP3, ATP5F1B, FAF1, RPS26, SLC1A6, PTP4A1, CDKN1A, ALDH16A1, ATP2B1, CTNNBL1, RRP1B, ZNF321P, GAS6, PRMT5, RHOT2, KMT5C, TMX2, STX18, GPR75, ATXN7L3, EEA1, TSACC, VMA12,
LARP7, MAN1C1, CNOT2, FAM228B, COX7C, MPV17L2, SLC25A42, AP1M2, ZSCAN23, TBC1D10B, PDP2, AP1G1, TMTC3, SMG6, DSCR4, FAM78A, TRPS1, CA11, MMP23B, OTUD5, CILP2, MTRF1, KRT19, SLC22A31, ZNF213,
MYL4, CLDND1, IGFLR1, NPW, KNL1, PRMT2IP, FAM162A, ZNF253, ISCA1, SLC68A1, EMD, NEIL1, EXOSC3, GRK1, FAM117B, RBCK1, SAP30BP, C14orf132, SLC32A1, HOXD8, NAT1, ZNF888, SYPL1, NR6A1, PES1,
NUDCD3, C3orf85, ATP6V0A2, CDC40, GJD2, ARL15, ALG13, IFT27, ZSCAN32, CAB39L, NRF1, PSMD12, GRIN3B, ZNF221, DPH7, TPI1, RAB5C, CHD6, RPL35, CHAD, GLCCI1, PYDC1, AMDHD2, ALDH3B1, VCP,
ATG2A, CCDC157, CCDC163, AKAP8L, USP20, ZNF460, TWIST2, CEP290, IDE, ZDHHC16, ZNF32, MGAT4B, B4GALT7, MAN1A2, CLK2, NTSR1, PIGX, CFAP100, SIN3A, SS18L1, ALG10, JPT1, FBXO16, PEAK1, KBTBD4,
THBS1, KCNIP4, VAPA, ZNF248, NUDC, HOXA7, RANBP2, PDGFB, METTL4, JAG2, TCF4, NIPAL3, NGDN, ZC3H10, TKTL1, NT5C1B, PDHB, VPS51, BTRC, GTF2A2, TSPAN4, CLCN3, STK17B, GATC, TRIP10,
FAM204A, EEF1E1-BLOC1S5, SLC30A3, LRRC41, ANO4, ZNF93, TMEM184A, ITGB4, GNAL, ZNF696, SLC38A10, TTLL5, CCNF, SNX13, CD59, PSME3IP1, ELK4, MAGOH, CHCHD7, PAF1, TIMM29, OBSCN-AS1, SYCN, EVL, NLGN1,
LRRC43, ZNF148, ANO7, OAZ3, HOOK2, RTKN, ACAP2, OSBPL3, XRCC4, STK11, RAB40B, RNF4, CACYBP, ALDH7A1, FAM20B, UTP11, SCUBE2, NUS1, ZHX2, FBXO11, SRI, RPL13, YJU2, KLHDC4, VIPAS39,
RESP18, SERPINI1, AIRIM, MAEA, THADA, PLAC1, ZNF444, ARMC5, MZF1, MPPED1, DOC2B, PALM2AKAP2, ZBTB40, CCDC138, LYSMD1, H2AC11, HORMAD1, ATAD5, IGF2R, RPS4X, ZNF30, KCNA4, ARFGAP3, NAA38, FBP1,
CDS1, RPTOR, COQ5, MID1IP1, SLC44A2, CPSF6, RPL10, COMMD9, MTCH1, MATN1, NR1D1, TTC32, ANAPC7, PPP1R12C, PCDH17, MTIF2, CCT2, HMG20B, GPR107, ATF2, PHACTR3, MYC, INTS9, ANKRD54, CLUH,
MEIOB, BNIP3, C5orf52, NRSN1, TRAPPC3, RARA, SPON1, SLC39A9, ZNF589, CES4A, RAP2A, IFI27L1, LARP1, TAFAZZIN, KIFBP, LTBR, SLX9, TDRKH, CRACDL, ZNF586, MTA1, XRN2, DROSHA, DCDC2C, DENND4A,
PARP4, TMTC4, ZNF808, GSTO1, CCHCR1, SLC25A3, PSMB7, DDAH2, RGCC, ZNF718, CMTM1, NAGK, ZBTB45, MROH1, SLC38A7, ZKSCAN4, ERV3-1, COMMD6, NUFIP1, FUT9, PLEKHH3, UGDH, MRPL40, CDKL3, CDIPT,
MEPCE, FAM227A, EPS8, C19orf48P, TSLIG3C, CAPN12, UBE2D1, ARHGAP32, SLC4A2, EPM2AIP1, GATA2, ST7, ZC3H18, TNFSF12, TVP23A, DIPK1C, HOXA9, CCDC8, EARS2, GSE1, GGA2, SNTB1, MED15, LANCL2, ZBED8,
PRLR, HOATZ, ZNF217, CIC, C8orf33, UACA, CERS3, TRIM35, ACTR8, TFRC, METTL17, CALR3, AHCYL2, TBC1D1, ABCA3, ZNRD2, NANS, DYNLT4, ATE1, PDIA6, KDM4D, CYTH2, TANK, GCH1, HOXB8,
CBLN1, EMC9, PTK7, PIGT, ZSCAN9, HMG20A, NRP2, KHNYN, SDE2, PRKG2, ARNT, AGPAT5, DNAI3, ZNF775, EVI5L, MPV17, TPD52L2, BCL6, HNRNPUL1, DRG1, BMP8A, HAS3, CRB3, ZNF846, GLMP,
SERTAD1, PDCD6, NXT2, SLCO6A1, RAB12, HSPA1A, GRWD1, TENT5A, LTO1, PAOX, LMBR1L, MCM5, MRPL4, ARHGEF19, TPTE, MATK, SLC6A8, CASP9, LTB4R, XKR8, ZNF107, UMAD1, TARDBP, PRDX1, LUZP1,
ATP2C2, CEP44, TRIM68, BHMT, ST6GALNAC4, H2BC5, ENDOG, SLC7A10, MRPL44, LASP1, DHDDS, ZNF862, HS3ST3B1, SLC35A1, PDE4D, PPHLN1, MYO15B, PSIP1, LRRC32, SLIT3, JAGN1, PTPN9, TOB1, FANCM, SNX29,
PEG3, ANKRD16, FNDC3B, ACOT12, SNX17, ADAP1, LTBP2, COQ7, MEGF6, SCGB3A1, SCNN1D, DELE1, PDXDC1, GFI1B, ZNF232, NIF3L1, PRDM11, DMAC2L, TET3, SYT6, PSMD4, ZNF260, TRAK2, AASDHPPT, EIF4A2,
TRIB1, LYRM2, EPHX3, RPL3, TROAP, AFTPH, PIN1, UCP2, VPS50, NUP93, LMX1B, RPS18, RGS22, ENG, KLHL26, ACADVL, FANCI, AHRR, PRC1, RNF208, TRAPPC11, ZPBP2, FGF8, PHRF1, ATF4,
CYSRT1, GOSR1, ZNF431, GEMIN6, GCDH, TTC33, OXR1, GCC2, WDR31, SLC2A4RG, BSG, GCKR, MOGAT3, ZNF384, RAB39A, SMIM43, FBXO15, PTDSS1, NCLN, PLXNA4, TOR1AIP2, DNAH8, BORCS5, CD22, GLIS3,
TMEM151A, PRR11, CWC15, CWF19L2, ATG16L2, AHCYL1, FAM120B, MTLN, EPN1, GORASP1, DAZAP2, PNMA1, PPFIA1, IMMP1L, CDH4, RPL18, LIMS2, FZD7, IRF4, TMEM183A, TNFRSF18, ZZEF1, KCNAB3, OTUB1, TUBGCP3,
CTNND1, JTB, TSC2, TLE3, FRAT1, GTF3C6, RPL23A, GPKOW, DNAJC1, DYNC2I2, HECW1, MVD, DHCR7, ARHGAP45, LMAN2L, NFAT5, TTC6, PRR14, AMH, BPNT2, NDUFAB1, ATF7-NPFF, CYB5D2, FLNA, AZI2,
ADGRF3, BTG1, NARS1, SUCLG1, TRPV3, MAPK13, PPP3CC, RRP9, C10orf143, NDUFB6, DDX1, TSR2, ZNF85, LRRC59, KATNIP, TRPM4, RNF215, ZNF700, MYO5C, LENG1, MAN2C1, MOSPD2, STX4, FAM234B, PTPN23,
SLC26A2, SYN1, ZCWPW1, TMEM168, NFYC, CDKN2A, SH2D3A, ACRBP, ZNF543, SEPTIN6, TBC1D19, ODAM, PPM1B, MRPS10, FBXO39, PAN2, DOK6, ZWINT, ZKSCAN5, ESX1, ZNF280B, ALKAL2, TMEM215, H3-5, TMEM134,
XRCC3, CDCA2, H1-2, FN3KRP, FSTL1, RAB11B, KIF19, ATP5MC1, HEXIM2, SALL3, BCLAF1, NXN, RPL27A, RAP1GAP2, RREB1, CRIPAK, PAPOLG, TMC6, ZNF823, RABL2A, GPC1, S100A1, TMED2, CREB3L2, MTSS2,
SNX27, HNRNPH1, KCP, WASF2, LMNB2, ARHGEF1, CDT1, MYOG, INPP5K, AP3D1, GSK3A, MRPL3, NHP2, IQGAP2, FKBP11, SPTBN4, CHMP1B, ID2, MBD3L1, HSD11B1L, PRSS22, PRELID3A, ESS2, DAB1, CALN1,
GLI3, ING2, ZNF500, BCORL1, TBCC, NDUFA2, VPS35, MARS1, ZSCAN1, PTP4A2, RC3H1, HHEX, BTNL9, EZR, ERCC3, ZNF117, CACNA1A, TBX20, UNCX, TNRC6C, EEIG1, ARL17A, DYNC2LI1, TMEM127, DGKQ,
KCTD21, TRMT44, TEAD1, KIAA2013, RPS3A, PEMT, TUB, PTMA, RALYL, BCAM, CYP26B1, SRSF1, YAE1, MEGF9, MT3, ZCCHC17, RPS6KA5, CCDC14, ZNF837, USF1, KMT5A, SNPH, MGRN1, ATP2C1, TSSK3,
NKD2, AKAP8, LSM10, EXD3, DCTN5, CENPBD1P, CCDC57, CA8, ZNF768, JUP, UBE2T, BBS10, RPF1, CORO7, ZBTB26, MAIP1, SNAPIN, ZNF566, EPHB3, FGF5, ACLY, TFEB, ATG9A, SYNE4, PTRH1,
BRINP2, QRICH2, FICD, BORCS8, LRRC10B, TPPP3, ITGA3, HYCC1, BTG3, PLCL1, DMRTA2, IQSEC1, GRM5, DESI2, FILIP1L, MYO1C, HIGD2B, MRPL28, TMEM11, LRP5, LEPROT, CD53, SAV1, ANKRD33, GALR2,
CATSPERZ, DNAJC16, HK2, FEN1, VMAC, CELSR1, TAC1, TMEFF2, ASPM, PMS2, LEKR1, PRDM15, RGS9BP, RAB11FIP1, TTYH2, LLPH, NDUFS8, PRKRA, ABCA2, APIP, PPP1R1A, PTPRT, KCNB1, TTI1, DDIAS,
SYTL5, ZFP41, GTF3C3, RITA1, GLOD4, FAM174B, KDM1A, RPS13, AKAP1, KDM2A, C22orf39, DCP2, SLC35D3, DYNLL1, FBXO17, PCDH7, ZFAND2A, HECTD3, MSL3, SNX12, NRCAM, CAMK2B, RPS27L, POLDIP2, SFT2D1,
RAB3D, ADSS2, LRATD2, MGAT4A, PJA2, ASMTL, PLA2G6, ZNF772, NPR2, SRPRA, BNC1, AFDN, SLF2, DHX32, EXOC3, DUSP15, PCID2, PBX1, GNMT, FOXB2, MRPL22, PRPF38B, SCFD2, SEC11C, IP6K2,
SMIM10L1, C20orf204, MARCHF3, C2orf76, INTS12, IPO7, CRNKL1, CLEC2L, CENPQ, LRRC36, CUL2, BICRAL, OTUD4, ARPC5L, IKZF1, HPF1, ZNF300, ZNF143, FAM110A, MAT2A, DBN1, KIAA1191, CHAC1, RNF19B, SV2B,
MAP6, PEX26, IL5, IPO5, MAB21L2, SPDYA, KLK15, LAMTOR4, NTRK1, LYL1, RLIG1, PHTF2, CALM2, ADAMTSL4, FAM133B, AGBL5, FGF14, RLF, RGS5, NYAP1, NDUFV3, BCL7B, RAB31, FNDC11, WDR17,
PPM1E, RPS7, ZNF548, SYMPK, SGTA, ALKBH3, CNIH2, SLC2A1, NRXN2, METTL15, SEMA6C, LHFPL4, UVRAG, TMEM120A, FBXW11, L3MBTL1, PLXNB2, ZBTB20, NPLOC4, BAHCC1, PREX2, ATG16L1, RRM1, DCAF11, PLPP2,
C5AR2, MITD1, EIF5A2, PPP1R13L, TLX2, PIGG, PGD, NFKBIZ, AFF4, MRPL54, COX6B1, FGF19, HCN1, DAPK1, KCTD2, CNOT3, GNL1, ZNF169, SLC24A4, MCCC2, NTMT1, TUBB3, RXFP3, KIF20A, TTBK1,
CETN3, ZBTB46, MPO, H2AC12, RBM8A, PEX13, RAD50, ISY1, HJURP, LUC7L, TRIP11, NTRK3, CCDC125, SIX5, SGO1, ZNF324B, SLC24A2, CBLN4, KCNS3, TAFA2, GPR12, CPTP, FKBP15, PYY, ZNF564,
CIZ1, GPR39, AGRN, SSBP2, AATF, NSFL1C, INPP4B, ZRANB3, COX7A2, DCPH1, NEU1, HK1, G3BP1, TUFM, CALCOCO2, THAP9, GRTP1, OTX1, HMGA1, IAH1, ZDHHC24, DPH3, AKIRIN1, PPIA, KEL,
ESRRG, SRM, VWA7, RAP1GDS1, DCHS1, MIER2, H2AC6, C17orf107, PCDHAC1, ERN1, KATNAL2, CCDC148, ULK1, UPF1, MN1, EGR4, SHISA9, SSR3, RBMXL2, NODAL, KIAA1549L, UBE2Q1, DPYSL5, KBTBD8, ADI1,
NDUFB7, H2BC26, EIF2B4, SYAP1, MRPL15, EDRF1, CRLF1, YJEFN3, ELAVL2, ABHD1, CHMP1A, UGP2, DEF8, ANKRD46, NUP54, ZNF225, TBX2, LACTB2, TMEM132A, FANCA, SYN3, HSPA5, XRN1, TUT7, RPS6KB2,
POLD4, DHODH, GPN3, MPRIP, ZNF827, CGREF1, BAIAP2, CDK5RAP2, TMEM267, PINLYP, RNFT2, KCNS2, ZNF277, BCL9L, STRN, PPP1CC, GORASP2, LMLN, COA1, MALSU1, IMMT, JMJD6, ZIC2, PDHX, CFAP144,
TRIM71, RGMB, ZNF175, STOM, CDKL1, CPSF1, FBXL9P, FBRS, SIRT4, CYREN, TMEM45A, SULF2, DEPDC1B, WNT1, RANBP10, SLC6A3, SDF2, IQCE, ZFP36, MRM2, TOMM40L, ZNF667, SLCO5A1, ANTXR2, GPRC5A,
BUB1, TELO2, FOXE1, NFXL1, CFAP43, KANK3, CROCC, ZNF3, RCAN1, UBB, CC2D1A, MSH5, SF3A2, ZNF391, BOLL, RTL10, TNIP1, TMEM115, NSD1, ADGRD1, THAP7, ZNF714, CSNK2B, STMN1, TRAPPC9,
GLRX2, PDLIM7, ARV1, PSMD11, CCZ1B, ATP6V1G2-DDX39B, SALL1, USP45, EML2, ROPN1L, PRXL2B, ARL2-SNX15, GTF2F2, C19orf44, CDCA8, ZNF821, OTUD6B, IGSF8, PRMT9, PTOV1, GUF1, PATZ1, SIRT1, MMP17, GTF2H4,
SLC38A1, MSANTD4, ZNF354B, MAP3K11, CDK10, TIAM1, BCL7C, PRMT6, ZNF571, SRRM3, MTR, MFSD11, TM2D3, BIVM, MRPS27, IFT20, ARVCF, CD63, ERI3, HELZ2, RARS2, PIK3C2G, SOX6, HOXD3, TIMMDC1,
SRP14, SLC27A5, WDR24, SORCS3, NXF1, WDR82, FBXL8, MAF1, ERCC5, CERS5, NFKBIB, ACTMAP, GPER1, MMACHC, ABHD12, BFAR, CCT6A, CYLD, CLK1, CLCN7, PPP1R3E, TDP1, CPED1, DLX6, TANGO2,
GABBR2, THAP3, IGHMBP2, ATP5ME, ZNF43, FAM193A, PHF14, HSPA1B, HDAC7, PAX2, SF3A1, ANKHD1-EIF4EBP3, ADGRV1, SUN1, POFUT2, C18orf32, PSPH, RAF1, C11orf21, MED12L, PPARG, JPH3, UNC5A, KARS1, PPP4R3B,
SBNO2, BTG2, TPR, POLD3, BRPF3, KANSL3, PYURF, SLC19A1, NTAQ1, CUEDC2, SEMA3B, GPR108, SGSM3, TNFRSF13C, BLVRB, ALG1, FBXO27, DUOXA2, SPSB3, MVK, CTAGE1, MATN2, PAH, CCDC62, FHIP1A,
TIGD5, LRIG1, CFAP61, PITRM1, ARF1, CERS2, NGB, FANCB, WBP4, GID8, MVB12A, YTHDC1, STX3, CHD8, RBBP4, CENPK, ATG4D, SEC31B, PLS1, ARL16, DNAJC14, BRCA2, C14orf93, DGAT2, VAMP4,
CA12, SPHK2, SNX16, TSN, NPY1R, NAPG, SYNRG, CINP, PPIL4, TPRN, RPS25, GPR137C, TP73, MGP, C8orf76, ECT2, KCTD15, UQCRH, DYNLRB1, DLX4, FKBP14, TIMM22, CDHR1, OBSL1, NDUFAF7,
ZBTB7A, KBTBD12, SYT16, AK2, FAM20A, ATP6V0C, CBFA2T2, DYNC1H1, ADGRE3, HSPA8, PYGO1, METTL23, KLC1, ZW10, POMT2, RFWD3, MARK4, BAALC, GAREM2, WFDC3, TAB3, H2BC9, CRIP2, ISYNA1, THOC1,
DNAJB1, IER3, VIPR2, SLC22A4, SFMBT2, NTHL1, RUNDC3B, SLC24A1, RFX2, PRDM10, FOXK2, PNP, ERC1, MT1H, INAFM1, DICER1, NUCB1, SCAF4, ZNF189, S100A13, GRIA2, PDCD10, GLS, ZCCHC4, TUBGCP6,
MSTO1, ZNF514, METAP2, EIF1, NAXE, TFF1, REEP6, CFDP1, KBTBD3, GATM, GJB2, FBXL3, EIF3K, MAST4, ARHGAP11A, DHTKD1, CCN5, MROH8, SRP9, RALGDS, SETMAR, DCUN1D3, ZNF227, PIK3R1, TYMP,
UHRF2, FAM149B1, ATF6B, ZCCHC14, CENPX, EHMT1, GSX1, BTBD6, PLA2G15, ZSWIM8, GSTO2, C6orf120, RPL13A, ZNF678, PLCG1, RRBP1, LRIG3, VPS25, ADAMTSL5, ANKRD12, PSCA, DDX6, PPP2R5A, NRIP3, GTF3C1
